# TESK2

Organism: Homo sapiens
Source: Harmonizome dataset KEA Substrates of Kinases
Set type: kinase
Association: substrate-kinase associations from low-throughput or high-throughput phosphoproteomics data
Measurement: association by data aggregation

testis-specific kinase 2. This gene product is a serine/threonine protein kinase that contains an N-terminal protein kinase domain that is structurally similar to the kinase domains of testis-specific protein kinase-1 and the LIM motif-containing protein kinases (LIMKs). Its overall structure is most related to the former, indicating that it belongs to the TESK subgroup of the LIMK/TESK family of protein kinases. This gene is predominantly expressed in testis and prostate. The developmental expression pattern of the rat gene in testis suggests an important role for this gene in meitoic stages and/or early stages of spermiogenesis. [provided by RefSeq, Jul 2008] (NCBI Entrez Gene Database, 10420)

Genes (2):
- CFL1 (cofilin 1)
- TESK2 (testis associated actin remodelling kinase 2)

Link: http://www.ncbi.nlm.nih.gov/gene/10420
